# Cancer stem cell, Blood, Prostate Cancer

Organism: Homo sapiens
Source: CellMarker 2.0
Tissue: Blood
Condition: Prostate Cancer

Marker genes (2):
- ALCAM (activated leukocyte cell adhesion molecule): reported as CD166; experiment (PMID 32313004)
- PROM1 (prominin 1): reported as CD133; experiment (PMID 25017148, 32313004)

Papers: Fe-bLf nanoformulation targets survivin to kill colon cancer stem cells and maintains absorption of iron, calcium and zinc. Nanomedicine (London, England) 2014 (PMID 25017148) | Genetic characterization of a unique neuroendocrine transdifferentiation prostate circulating tumor cell-derived eXplant model. Nature communications 2020 (PMID 32313004)
